GO term: sarcomere
Species: Drosophila melanogaster
Database: Gene Ontology annotations
Description: The repeating unit of a myofibril in a muscle cell, composed of an array of overlapping thick and thin filaments between two adjacent Z discs.
Identifier: GO:0030017
Parent terms: is a cellular anatomical structure; part of myofibril
Child terms with annotated genes: striated muscle myosin thick filament (5); striated muscle thin filament (8); A band (23); I band (51)
Aspect: cellular component
Evidence codes: IBA biological aspect of ancestor; IDA direct assay; IEA electronic annotation

Genes annotated directly (9):
- Arc1 (Activity-regulated cytoskeleton associated protein 1): located in, IDA PMID:16415344
- ball (ballchen): located in, IDA PMID:26251439
- bt (bent): located in, IDA PMID:23154413; IEA
- CG2113 (uncharacterized protein): is active in, IBA
- CG3630 (uncharacterized protein): is active in, IBA
- Mhc (Myosin heavy chain): located in, IDA PMID:8995523
- Mhcl (Myosin heavy chain-like): located in, IDA PMID:23246571; IEA
- sls (sallimus): located in, IDA PMID:10629221; IDA PMID:9548712; IEA
- Tm1 (Tropomyosin 1): located in, IDA PMID:18199432

Genes annotated directly: located in, IEA (7):
NdufA3, Msp300, Ilk, parvin, zip, Pyroxd1, DCTN4-p62

Further genes annotated to more specific terms (57):
Act88F, Actn, Ald1, bsf, CG14207, CG1674, CG42319, CG43707, CG5214, Chd64, cher, cpa, DAAM, Dg, dia, Dld, Dys, fbp, fliI, fln, FRG1, Gapdh1, Gpdh1, kon, l(2)efl,
Lasp, Lmpt, mask, mbl, Mf, mib2, Mlp60A, Mlp84B, Obsc, Ogdh, Pax, Pgk, Pglym78, Pldn, Prm, rhea, rols, sals, Smn, STUB1, stv, TBPH, tmod, tn, Tpi,
TpnC25D, up, wupA, Zasp52, Zasp66, Zasp67, zormin
